cellular response to hydroxyurea
Macaca mulatta, Gene Ontology annotations

Any process that results in a change in state or activity of a cell (in terms of movement, secretion, enzyme production, gene expression, etc.) as a result of a hydroxyurea stimulus.

Identifier: GO:0072711
Synonyms: cellular response to HU
Parent terms: is a response to hydroxyurea; is a cellular response to nitrogen compound
Aspect: biological process
Evidence codes: IEA electronic annotation

Genes annotated directly: involved in, IEA (7):
- ATRX (ATRX chromatin remodeler)
- BLM (BLM RecQ like helicase)
- DDI1 (DNA damage inducible 1 homolog 1)
- TIMELESS (timeless circadian regulator)
- RTF2 (replication termination factor 2)
- SPIDR (scaffold protein involved in DNA repair)
- DDX11 (DEAD/H-box helicase 11)
